Organism: Rattus norvegicus
Source: Gene Ontology annotations
Aspect: biological process
Evidence codes: IBA biological aspect of ancestor; IDA direct assay; IEA electronic annotation; ISO sequence orthology; ISS sequence or structural similarity

Genes annotated directly (11):
- Afp (alpha-fetoprotein): acts upstream of or within, ISO
- Akr1c1 (aldo-keto reductase family 1, member C1): involved in, ISO
- Akr1c2 (aldo-keto reductase family 1, member C2): involved in, IBA; ISO
- Akr1c3 (aldo-keto reductase family 1, member C3): acts upstream of or within, IDA PMID:8172618 | involved in, IDA PMID:4392955; IBA; ISO
- Cyp17a1 (cytochrome P450, family 17, subfamily a, polypeptide 1): involved in, ISS; IBA; ISO
- Cyp21a1 (cytochrome P450, family 21, subfamily a, polypeptide 1): involved in, IDA PMID:19665544
- Cyp46a1 (cytochrome P450, family 46, subfamily a, polypeptide 1): involved in, ISO
- Dhrs9 (dehydrogenase/reductase 9): involved in, IEA; ISO
- Hsd3b5 (hydroxy-delta-5-steroid dehydrogenase, 3 beta- and steroid delta-isomerase 5): involved in, IDA PMID:4392955
- Srd5a1 (steroid 5 alpha-reductase 1): involved in, IDA PMID:9202401
- Stat5b (signal transducer and activator of transcription 5B): acts upstream of or within, ISO

Genes annotated directly: involved in, IBA (5):
Akr1c13, Akr1c12l1, Akr1c19, Akr1c12, Akr1c14

Further genes annotated to more specific terms (3):
- Hsd3b1 (hydroxy-delta-5-steroid dehydrogenase, 3 beta- and steroid delta-isomerase 1)
- Scp2 (sterol carrier protein 2)
- Stard3 (StAR-related lipid transfer domain containing 3)

GO term: progesterone metabolic process
The chemical reactions and pathways involving progesterone, a steroid hormone produced in the ovary which prepares and maintains the uterus for pregnancy. Also found in plants.
Identifier: GO:0042448
Synonyms: progesterone metabolism
Parent terms: is a C21-steroid hormone metabolic process; is a ketone metabolic process; is a olefinic compound metabolic process
Child terms with annotated genes: progesterone biosynthetic process (3); progesterone catabolic process (1)
